Splat_356, allen brain
Homo sapiens, Human Reference Atlas ASCT+B tables

Located in: brain
Organ: allen brain
References: Siletti, Kimberly et al. 2022. "Transcriptomic diversity of cell types across the adult human brain." bioRxiv. https://doi.org/10.1101/2022.10.12.511898; https://doi.org/10.1101/2022.10.12.511898

Gene markers (3):
CTC-535M15.2, GATA3, SATB1-AS1
